# Cryptosporidiosis

Organism: Homo sapiens
Source: miEAA, MNDR precursor

microRNAs (5):
hsa-let-7b hsa-mir-21 hsa-mir-23b hsa-mir-27b hsa-mir-30b
